regulation of metaphase plate congression
Rattus norvegicus, Gene Ontology annotations

Any process that modulates the rate, frequency, or extent of metaphase plate congression, the alignment of chromosomes at the metaphase plate, a plane halfway between the poles of the spindle.

Identifier: GO:0090235
Synonyms: regulation of chromosome congression
Parent terms: is a regulation of localization
Regulates: regulates metaphase chromosome alignment
Child terms with annotated genes: regulation of attachment of mitotic spindle microtubules to kinetochore (7)
Aspect: biological process
Evidence codes: IEA electronic annotation; ISO sequence orthology; ISS sequence or structural similarity

Genes annotated directly (5):
- Ttl (tubulin tyrosine ligase): involved in, ISO
- Numa1 (nuclear mitotic apparatus protein 1): involved in, IEA; ISO
- Spag5 (sperm associated antigen 5): involved in, ISO
- Mad1l1 (mitotic arrest deficient 1 like 1): involved in, IEA; ISO
- Dync1h1 (dynein cytoplasmic 1 heavy chain 1): involved in, ISS; ISO

Further genes annotated to more specific terms (7):
- Aurkb (aurora kinase B)
- Becn1 (beclin 1)
- Cdk1 (cyclin-dependent kinase 1)
- Hnrnpu (heterogeneous nuclear ribonucleoprotein U)
- Kat2b (lysine acetyltransferase 2B)
- Kat5 (lysine acetyltransferase 5)
- Sirt1 (sirtuin 1)
